Organism: Homo sapiens
Source: Harmonizome dataset GO Biological Process Annotations 2025
Set type: biological process
Association: gene-biological process associations from curated gene annotations
Measurement: association by literature curation

Genes (39):
- BMS1 (BMS1 ribosome biogenesis factor)
- DCAF13 (DDB1 and CUL4 associated factor 13)
- DDX52 (DExD-box helicase 52)
- DHX37 (DEAH-box helicase 37)
- HEATR1 (HEAT repeat containing 1)
- IMP4 (IMP U3 small nucleolar ribonucleoprotein 4)
- LSM6 (LSM6 homolog, U6 small nuclear RNA and mRNA degradation associated)
- MPHOSPH10 (M-phase phosphoprotein 10)
- NAT10 (N-acetyltransferase 10)
- NGDN (neuroguidin)
- NOB1 (NIN1 (RPN12) binding protein 1 homolog)
- NOL10 (nucleolar protein 10)
- NOL11 (nucleolar protein 11)
- NOL7 (nucleolar protein 7)
- NOP14 (NOP14 nucleolar protein)
- PWP2 (PWP2 small subunit processome component)
- RIOK1 (RIO kinase 1)
- RIOK2 (RIO kinase 2)
- RIOK3 (RIO kinase 3)
- RPS14 (ribosomal protein S14)
- RPS16 (ribosomal protein S16)
- RPS19 (ribosomal protein S19)
- RPS28 (ribosomal protein S28)
- RPS8 (ribosomal protein S8)
- RRP36 (ribosomal RNA processing 36)
- SNU13 (small nuclear ribonucleoprotein 13)
- SPPL2A (signal peptide peptidase like 2A)
- SRFBP1 (serum response factor binding protein 1)
- TRMT112 (tRNA methyltransferase activator subunit 11-2)
- TSR1 (TSR1 ribosome maturation factor)
- TSR2 (TSR2 ribosome maturation factor)
- TSR3 (TSR3 ribosome maturation factor)
- UTP25 (UTP25 small subunit processome component)
- UTP3 (UTP3 small subunit processome component)
- UTP4 (UTP4 small subunit processome component)
- UTP6 (UTP6 small subunit processome component)
- WDR3 (WD repeat domain 3)
- WDR43 (WD repeat domain 43)
- WDR46 (WD repeat domain 46)

Set: maturation of SSU-rRNA
Any process involved in the maturation of a precursor Small SubUnit (SSU) ribosomal RNA (rRNA) molecule into a mature SSU-rRNA molecule. (Gene Ontology, GO_0030490)
Link: http://amigo.geneontology.org/amigo/term/GO:0030490
